Organism: Homo sapiens
Source: ChEA3 tissue library, colon
Content: genes co-expressed with the factor in samples of this tissue

Co-expressed genes (300):
PCM1, ZNF236, CEP290, TUT4, USP34, PHIP, RGPD8, ATRX, ALMS1, PHF3, LRBA, RAPGEF6, MGA, MBTD1, ARID2, RP11-474L11.5, ZNF292, TNKS, BPTF, WDFY3, BTAF1, SCAF8, UBR5, ZFYVE16, TTC21B,
TRIM33, CWF19L2, CHD2, BRWD1, BRAF, ATR, RP11-1264N5.1, SPICE1, GPR22, VPS13A, JMJD1C, ZBED6, BRWD3, ZNF782, MYCBP2, VPS8, UBE3A, NF1, ZNF101P2, NSD3, BDP1, ZZZ3, NEMF, AC069063.2, MKLN1,
ZNF407, PIKFYVE, PPP1R9A, AHI1, LTN1, KDM5A, MTF2, EFCAB13, MYO9A, ZDBF2, USP25, AASDH, PTAR1, PCNX1, CDC73, CPSF6, RIF1, FAM76B, SMCHD1, RAB3GAP2, ZNF451, TAS2R3, PCF11, AC003989.4, ANKRD36C,
ERCC6L2, DMXL2, RP11-33B1.1, ACVR2B, RAB11FIP1P1, TAS2R19, CENPC, AC159540.14, ANKRD36, PHF20L1, VPS13B, TBL1XR1, ZNF484, RC3H2, RP11-767L7.1, NHLRC2, DENND4A, CEP192, UBN2, TVP23C, PTBP2, CTD-2540L5.9, MED23, SREK1, ARAP2,
PUM1, SLC4A7, SMG1, RASA1, TAS2R31, CCDC66, USP24, TAS2R50, DST, TAS2R18P, NKTR, ANKRD26, SMG1P3, LCORL, BCAS3, AP000769.1, UBR1, PBRM1, LRRTM2, CEP120, CLASP2, DMTF1, ZNF644, RALGAPA1, RBM15,
SCLT1, CEP95, CHD6, SYNE2, MED13, KIAA1958, SETX, TAS2R30, AP004290.1, TAS2R20, INVS, CHD7, MAPK8, RP1-37M3.8, PIGFP2, ARID4A, TAS2R46, NIPBL, MYSM1, HELZ, ATM, TAS2R14, RBM41, ANKRD36B, MTND4P32,
ASB14, ATF7IP, MTND5P26, MTCO2P19, ZDHHC17, MARCHF7, MEGF11, VWA8, SLC25A14P1, SMARCAD1, NAPB, NBAS, TMEM170B, CRYBG3, RUFY3, MLLT10, VASH2, PRPF39, RO60, AC096921.2, GAPVD1, REV1, AC013410.1, MSH3, AC092881.1,
TTN, BOD1L1, MDN1, CYP19A1, SRMP2, SLF2, ZNF460, BLTP1, CSPP1, TACR3, MIB1, ZMYM2, OR7A19P, TRAPPC8, NDUFA8P1, CPLANE1, EHBP1, RBM26, MCM9, TATDN1P1, RSBN1, OR13K1P, CEP295, FBXL4, DNAH14,
PTPN4, ZBTB20, SENP6, CHD1, TP53BP1, TPR, RP11-320P11.1, RPS6KC1, SLK, SMG1P1, RP11-5N19.3, ZNF721, STRN3, VPS13C, MARK3P1, RP11-443F16.1, TAS2R43, PHF14, RPL17P17, FAM13B, SMAD4, TMEM161B, DICER1, RC3H1, DZIP3,
OR4F3, RPE65, SHPRH, CEP57L1, ATAD2B, AC002543.2, BIRC6, RP11-174F8.1, ADGRV1, INSYN2A, ARID1B, OR51A10P, RICTOR, RANBP2, BAZ2B, DDX3P3, C1GALT1P1, OSBPL8, OR51B3P, AIMP1P2, ZNF207, DOCK3, PDS5B, MIS18BP1, RP11-420K10.1,
ACACA, BRD10, RP11-673D15.8, ZNF117, PAXBP1, RNF169, N4BP2, SPINK9, NUFIP2, NFAT5, ZKSCAN8, ZNF800, LRP6, LARP1B, KIAA0753, ATAD5, OR51I1, ZC2HC1A, TRIM23, GLIPR1L1, OMG, SP3, GAPDHP55, AC073052.1, TTC3,
VPS26BP1, FAT1, OR51K1P, OR51J1, MTAP, RP11-25J3.2, OR51Q1, FBXW7, RBM12B, OR51I2, CLDN20, OR2D3, OR13H1, SMC5, VCPIP1, SECISBP2, ZNF594, HELLS, ZNF638, SLC25A36, KRT8P4, ERVFRD-3, RP5-916O11.3, CDK13, RP11-288K12.1

Transcription factor: RFX3 (regulatory factor X3)
